# [protein]-asparagine 3-dioxygenase activity (GO:0036140)

Organism: Homo sapiens
Source: miEAA, GO Annotations indirect mature

microRNAs (76):
- hsa-let-7e-5p
- hsa-miR-106b-5p
- hsa-miR-1224-3p
- hsa-miR-1238-3p
- hsa-miR-125a-3p
- hsa-miR-1295b-5p
- hsa-miR-1301-3p
- hsa-miR-130b-3p
- hsa-miR-148b-3p
- hsa-miR-150-5p
- hsa-miR-17-5p
- hsa-miR-1912-3p
- hsa-miR-193b-3p
- hsa-miR-19b-3p
- hsa-miR-20a-5p
- hsa-miR-20b-5p
- hsa-miR-23b-3p
- hsa-miR-24-1-5p
- hsa-miR-296-3p
- hsa-miR-31-5p
- hsa-miR-3138
- hsa-miR-3140-3p
- hsa-miR-3161
- hsa-miR-3187-3p
- hsa-miR-3188
- hsa-miR-3194-5p
- hsa-miR-328-3p
- hsa-miR-329-3p
- hsa-miR-362-3p
- hsa-miR-371a-5p
- hsa-miR-371b-5p
- hsa-miR-372-5p
- hsa-miR-373-5p
- hsa-miR-378a-5p
- hsa-miR-3911
- hsa-miR-3934-5p
- hsa-miR-4251
- hsa-miR-4302
- hsa-miR-4327
- hsa-miR-4435
- hsa-miR-4446-3p
- hsa-miR-4474-5p
- hsa-miR-4656
- hsa-miR-4671-5p
- hsa-miR-4695-3p
- hsa-miR-4701-5p
- hsa-miR-4757-3p
- hsa-miR-4800-5p
- hsa-miR-500a-3p
- hsa-miR-500b-3p
- hsa-miR-5195-5p
- hsa-miR-519d-3p
- hsa-miR-548s
- hsa-miR-580-3p
- hsa-miR-587
- hsa-miR-588
- hsa-miR-599
- hsa-miR-616-5p
- hsa-miR-640
- hsa-miR-648
- hsa-miR-6512-3p
- hsa-miR-670-3p
- hsa-miR-6720-5p
- hsa-miR-6778-3p
- hsa-miR-6787-3p
- hsa-miR-6790-3p
- hsa-miR-6816-3p
- hsa-miR-6821-3p
- hsa-miR-6849-3p
- hsa-miR-6858-3p
- hsa-miR-6890-3p
- hsa-miR-764
- hsa-miR-8064
- hsa-miR-8080
- hsa-miR-8485
- hsa-miR-93-5p
